# BL3969 (USP5)

Organism: Homo sapiens
Source: Harmonizome dataset NURSA Protein Complexes
Set type: protein complex
Association: protein-protein complex associations by identification of protein in complex recovered using IP-MS
Measurement: protein complex by immuno-precipitation followed by mass spectrometry

Genes (40):
- HSPA5 (heat shock protein family A (Hsp70) member 5)
- SMARCE1 (SWI/SNF related BAF chromatin remodeling complex subunit E1)
- TUBB2A (tubulin beta 2A class IIa)
- MTA3 (metastasis associated 1 family member 3)
- HSPA2 (heat shock protein family A (Hsp70) member 2)
- KIF4A (kinesin family member 4A)
- RPS3 (ribosomal protein S3)
- RAB33B (RAB33B, member RAS oncogene family)
- TUBB4B (tubulin beta 4B class IVb)
- BEND3 (BEN domain containing 3)
- HSPA6 (heat shock protein family A (Hsp70) member 6)
- TUBB6 (tubulin beta 6 class V)
- TOP2A (DNA topoisomerase II alpha)
- RPL7 (ribosomal protein L7)
- RPL11 (ribosomal protein L11)
- NIPBL (NIPBL cohesin loading factor)
- RBBP7 (RB binding protein 7, chromatin remodeling factor)
- TUBB (tubulin beta class I)
- CLIP1 (CAP-Gly domain containing linker protein 1)
- RPL8 (ribosomal protein L8)
- HSPA8 (heat shock protein family A (Hsp70) member 8)
- MTA2 (metastasis associated 1 family member 2)
- ZHX1 (zinc fingers and homeoboxes 1)
- NUCLEOLIN (nucleolin multifunctional protein)
- HSPA1B (heat shock protein family A (Hsp70) member 1B)
- EXOSC2 (exosome component 2)
- EEF1A2 (eukaryotic translation elongation factor 1 alpha 2)
- UBA52 (ubiquitin A-52 residue ribosomal protein fusion product 1)
- KLHDC10 (kelch domain containing 10)
- RUVBL2 (RuvB like AAA ATPase 2)
- KIF4B (kinesin family member 4B)
- USP5 (ubiquitin specific peptidase 5)
- NUBP2 (NUBP iron-sulfur cluster assembly factor 2, cytosolic)
- RFC4 (replication factor C subunit 4)
- MBD3 (methyl-CpG binding domain protein 3)
- EPRS1 (glutamyl-prolyl-tRNA synthetase 1)
- TPR (translocated promoter region, nuclear basket protein)
- HDAC1 (histone deacetylase 1)
- TUBA3E (tubulin alpha 3e)
- RPS4X (ribosomal protein S4 X-linked)
